Organism: Homo sapiens
Source: Probes & Drugs

Targets (15):
- ALDH1A1 (aldehyde dehydrogenase 1 family member A1): biochemical pActivity 4.53
- FTL (ferritin light chain): biochemical pActivity 4.5
- MAPT (microtubule associated protein tau): biochemical pActivity 4.5
- NR1H2 (nuclear receptor subfamily 1 group H member 2): cellular pActivity 5.76
- NR1H3 (nuclear receptor subfamily 1 group H member 3): cellular pActivity 5.96
- NR4A1 (nuclear receptor subfamily 4 group A member 1): cellular pActivity 6.09
- PTGS1 (prostaglandin-endoperoxide synthase 1): biochemical pActivity 4.88
- RARA (retinoic acid receptor alpha): agonist; biochemical pActivity 9.5; cellular pActivity 7.68
- RARB (retinoic acid receptor beta): agonist; biochemical pActivity 9.7; cellular pActivity 8.03
- RARG (retinoic acid receptor gamma): agonist; biochemical pActivity 9.0; cellular pActivity 7.35
- RORC (RAR related orphan receptor C): biochemical pActivity 5.1; cellular pActivity 4.85
- RXRA (retinoid X receptor alpha): agonist; biochemical pActivity 7.65; cellular pActivity 7.0
- RXRB (retinoid X receptor beta): agonist; biochemical pActivity 7.94; cellular pActivity 7.54
- RXRG (retinoid X receptor gamma): agonist; biochemical pActivity 7.5; cellular pActivity 6.76
- VKORC1 (vitamin K epoxide reductase complex subunit 1): inhibitor

Compound: alitretinoin
